Ctenomys conoveri: curated Gene Ontology annotations
Source: UniProt-GOA
Evidence codes: ISS sequence or structural similarity

mitochondrial inner membrane (cellular component, GO:0005743)
- MT-CYB (Cytochrome b): located in, ISS
